Set: synaptic vesicle membrane
Species: Homo sapiens
Database: Harmonizome dataset COMPARTMENTS Text-mining Protein Localization Evidence Scores
Description: The lipid bilayer surrounding a synaptic vesicle. (Gene Ontology, GO_0030672)
Set type: cellular component
Association: protein-cellular component associations from automated text-mining of biomedical literature
Measurement: association by text-mining

Genes (99):
- SYP (synaptophysin)
- VAPA (VAMP associated protein A)
- SYT1 (synaptotagmin 1)
- SYN1 (synapsin I)
- SYNPR (synaptoporin)
- RAB3A (RAB3A, member RAS oncogene family)
- PRDM11 (PR/SET domain 11)
- ZNRF2 (zinc and ring finger 2)
- SLC30A3 (solute carrier family 30 member 3)
- STON2 (stonin 2)
- PACSIN3 (protein kinase C and casein kinase substrate in neurons 3)
- ZNRF1 (zinc and ring finger 1)
- SYT2 (synaptotagmin 2)
- AP3B2 (adaptor related protein complex 3 subunit beta 2)
- SV2A (synaptic vesicle glycoprotein 2A)
- SLC32A1 (solute carrier family 32 member 1)
- SSR1 (signal sequence receptor subunit 1)
- NSF (N-ethylmaleimide sensitive factor, vesicle fusing ATPase)
- RAB3C (RAB3C, member RAS oncogene family)
- SYN3 (synapsin III)
- RAB15 (RAB15, member RAS oncogene family)
- SNAPIN (SNAP associated protein)
- RBBP7 (RB binding protein 7, chromatin remodeling factor)
- KLB (klotho beta)
- DENND1A (DENN domain containing 1A)
- VAMP1 (vesicle associated membrane protein 1)
- ABAT (4-aminobutyrate aminotransferase)
- SNAP25 (synaptosome associated protein 25)
- SYN2 (synapsin II)
- TPRG1L (tumor protein p63 regulated 1 like)
- SSR2 (signal sequence receptor subunit 2)
- RAB12 (RAB12, member RAS oncogene family)
- SLC18A3 (solute carrier family 18 member A3)
- VAMP2 (vesicle associated membrane protein 2)
- RAB5A (RAB5A, member RAS oncogene family)
- SH3GL2 (SH3 domain containing GRB2 like 2, endophilin A1)
- SYBU (syntabulin)
- DNM3 (dynamin 3)
- RAB3D (RAB3D, member RAS oncogene family)
- SYPL1 (synaptophysin like 1)
- TRPV4 (transient receptor potential cation channel subfamily V member 4)
- AQP6 (aquaporin 6)
- GAD2 (glutamate decarboxylase 2)
- PIP5K1C (phosphatidylinositol-4-phosphate 5-kinase type 1 gamma)
- SLC17A7 (solute carrier family 17 member 7)
- STX1A (syntaxin 1A)
- PSMA2 (proteasome 20S subunit alpha 2)
- RAP2B (RAP2B, member of RAS oncogene family)
- SAR1A (secretion associated Ras related GTPase 1A)
- ARF3 (ARF GTPase 3)
- STXBP1 (syntaxin binding protein 1)
- RAB1B (RAB1B, member RAS oncogene family)
- MARCKSL1 (MARCKS like 1)
- SNAP91 (synaptosome associated protein 91)
- SCG2 (secretogranin II)
- VAMP3 (vesicle associated membrane protein 3)
- SNAP23 (synaptosome associated protein 23)
- GPHN (gephyrin)
- DNAH8 (dynein axonemal heavy chain 8)
- PACSIN1 (protein kinase C and casein kinase substrate in neurons 1)
- DTNBP1 (dystrobrevin binding protein 1)
- PTPRF (protein tyrosine phosphatase receptor type F)
- AMPH (amphiphysin)
- NME1 (NME/NM23 nucleoside diphosphate kinase 1)
- SYT3 (synaptotagmin 3)
- PLCD1 (phospholipase C delta 1)
- RAB13 (RAB13, member RAS oncogene family)
- SYT4 (synaptotagmin 4)
- EPS15 (epidermal growth factor receptor pathway substrate 15)
- YES1 (YES proto-oncogene 1, Src family tyrosine kinase)
- RAB3B (RAB3B, member RAS oncogene family)
- PPFIA3 (PPFI scaffold protein A3)
- CALM3 (calmodulin 3)
- MARCKS (myristoylated alanine rich protein kinase C substrate)
- SV2B (synaptic vesicle glycoprotein 2B)
- CALM2 (calmodulin 2)
- SRC (SRC proto-oncogene, non-receptor tyrosine kinase)
- CALM1 (calmodulin 1)
- TRPV2 (transient receptor potential cation channel subfamily V member 2)
- POU4F1 (POU class 4 homeobox 1)
- SLC5A7 (solute carrier family 5 member 7)
- PPFIA1 (PPFI scaffold protein A1)
- SLC18A2 (solute carrier family 18 member A2)
- UNC13A (unc-13 homolog A)
- DNAJC5 (DnaJ heat shock protein family (Hsp40) member C5)
- ATP12A (ATPase H+/K+ transporting non-gastric alpha2 subunit)
- ATP4A (ATPase H+/K+ transporting subunit alpha)
- RAB10 (RAB10, member RAS oncogene family)
- NAGLU (N-acetyl-alpha-glucosaminidase)
- BIN1 (bridging integrator 1)
- RPH3A (rabphilin 3A)
- WASL (WASP like actin nucleation promoting factor)
- FGR (FGR proto-oncogene, Src family tyrosine kinase)
- UBC (ubiquitin C)
- CHAT (choline O-acetyltransferase)
- ARF1 (ARF GTPase 1)
- MVP (major vault protein)
- RPS27A (ribosomal protein S27a)
- GRIP1 (glutamate receptor interacting protein 1)
